Organism: Homo sapiens
Source: Harmonizome dataset COSMIC Cell Line Gene Mutation Profiles
Set type: cell line
Association: gene-cell line associations by mutation of gene in cell line
Measurement: gene mutation by data aggregation

Genes (512):
AAAS, ABCB4, ABCB5, ABCB7, ABCC11, ABCC4, ABCC9, ACOT13, ACTG1, ACTL6B, ADAMTS12, ADAMTS16, ADAMTSL2, ADARB2, ADCY1, ADGRG2, ADGRL2, ADRA1D, AHI1, AJUBA, AK5, AK7, ALG10, ANGPTL2, ANKRD46,
ANKRD50, ANXA4, AP1G1, AQP6, ARCN1, ARHGAP8, ARHGEF10L, ARL14, ASB10, ATAD2, ATL2, ATP10A, ATP10D, ATP13A4, ATP6V1B1, ATP8A2, ATXN2L, ATXN3, B3GALT5, BBS9, BEND5, BIRC3, BMP7, BTG2, CALB2,
CAMK4, CASKIN2, CATSPER1, CC2D1B, CC2D2A, CCDC144A, CCDC144NL, CCDC40, CCDC57, CCNB3, CD36, CDC42BPG, CDC50A, CDX4, CECR2, CELSR3, CENPE, CERK, CERS4, CFI, CIB2, CKAP2L, CLEC18B, CLXN, CMYA5,
CNOT1, CNTN6, COG4, COG8, COL28A1, COL4A2, COMP, CPEB1, CREBBP, CRIP3, CROCC, CRTC3, CRYBG3, CSNK1A1, CSTF3, CTNNA2, CUL4B, CXCL5, CYP7A1, DBF4, DDIT4, DDX28, DDX3X, DDX41, DHX36,
DHX57, DICER1, DLAT, DNAH7, DNAJB4, DNMBP, DPM1, DPP10, DPY19L2, DPYD, DPYS, DST, DUOXA1, DUSP1, EAPP, EDAR, EDIL3, EFCAB5, EGF, EHHADH, EIF2S1, EIF4A1, ENTREP1, EPAS1, EPB41L5,
EPN1, ERCC6, ERG, ETNK2, ETS2, EVA1A, EXTL3, FAM120B, FAM124A, FAM13B, FAM184B, FAM47B, FAM53C, FANCA, FANCI, FAP, FAT1, FAT3, FAT4, FBH1, FBN1, FBN2, FBN3, FBXO34, FEN1,
FER1L6, FGD1, FHL5, FHOD3, FLNC, FLT4, FNDC1, FOXJ3, FREM1, FUCA1, FUT2, FZD10, GABRA2, GABRP, GALNT11, GALNT13, GALNT3, GBP3, GC, GCNA, GNA13, GNAS, GOLGA3, GPC2, GPR12,
GPR179, GPRASP2, GRM7, GSDMC, GSTM2, GTF2A1, H1-2, H1-3, H1-4, H1-5, H2AC11, H2AC17, H2AC20, H2AC21, H2AC6, H2AC8, H2BC12, H2BC13, H2BC21, H2BC4, H2BC5, H2BC8, H3C10, H3C11, H3C12,
H3C13, H3C4, H3C7, H4C12, H4C16, H4C4, HACD3, HECW2, HLA-A, HLA-C, HORMAD1, HPR, HS3ST1, HSPG2, HYDIN, IBSP, IGSF3, IL1RAPL1, ILDR1, INHBC, INTU, IP6K1, IQCJ-SCHIP1, ITGAX, ITGB3BP,
ITIH5, ITPKB, ITPR2, ITPR3, JARID2, JMJD1C, KASH5, KCMF1, KCNG4, KCNH8, KCNJ5, KCTD5, KIAA1549, KIAA1671, KIAA1958, KIF1A, KNTC1, KRT12, KRT75, KRTAP10-9, LAMA5, LANCL1, LGALS14, LILRB4, LLGL2,
LMBR1L, LMOD3, LONP2, LPL, LRP1B, LRRC37B, LRRN3, LRRN4, LSM14A, MACF1, MAGEB10, MAGEC1, MAGI1, MAMDC4, MAN1A1, MANSC4, MAOA, MAP2K1, MAP3K10, MAPDA, MAPK4, MAPK8IP2, MARK1, MATN1, MCHR2,
MCL1, MCM3, MCOLN1, MCOLN2, MGAM, MGAT4A, MGRN1, MICB, MIF4GD, MIPOL1, MLXIPL, MMP16, MPP1, MRRF, MSH4, MSI1, MTERF4, MTMR9, MTUS1, MUC4, MUC6, MYC, MYCBP2, MYL5, MYO15A,
MYO16, MYO18B, MYO1E, NAALADL1, NANOS3, NBEA, NCAPD3, NDC1, NDUFS1, NEB, NEDD4, NEGR1, NEMF, NKTR, NLGN4X, NLRC5, NLRP2, NOB1, NOS1, NPIPB15, NPY2R, NR1H4, NSG1, NUP188, OGFOD1,
OPLAH, OPRL1, OR10A2, OR10A6, OR10H2, OR1S2, OR2A25, OR2J3, OR3A1, OR51F2, OR56A4, OTOG, P2RY14, PAQR9, PASK, PCBP1, PCDH15, PCDHA13, PCDHA4, PCDHB2, PCDHB7, PCDHGA8, PCNX2, PCYT1A, PDE4DIP,
PDS5B, PHF24, PHGDH, PITPNM1, PLA2G4A, PLAAT2, PLCE1, PLIN4, PLIN5, PLP1, PNPLA3, POLN, POLR2A, POM121L2, POTEC, POTEI, PPM1B, PPP2R3A, PRDM15, PRDM9, PREX2, PRR5-ARHGAP8, PRRG3, PSD4, PTEN,
PTF1A, PTGER2, PTK2B, PTX4, PYCR3, RABGGTA, RBM28, RBM38, RERE, RFX6, RHPN1, RIDA, RMDN2, RNF17, RNF213, RNPS1, ROR1, RPGRIP1, RPL10A, RPL35, RPS29, RREB1, RYR2, SAT1, SCHIP1,
SCN3A, SCN9A, SCO1, SCRN2, SCRN3, SDK1, SEC31B, SELENOW, SENP3, SETD1A, SETX, SF3A1, SGCD, SH3TC1, SHANK2, SHBG, SIN3A, SLC11A1, SLC17A5, SLC25A27, SLC25A52, SLC27A2, SLC28A2, SLC29A2, SLC2A1,
SLC35A1, SLC35F5, SLC38A1, SLC38A11, SLC49A3, SLC4A7, SLC5A8, SLC66A3, SLCO1C1, SLFN5, SLITRK3, SMS, SNX13, SORBS2, SORT1, SP3, SPIRE2, SPTBN5, STAT1, STYK1, SVIL, SYNE1, SYNE2, SYNRG, SYT4,
TAGLN, TANGO6, TAS2R1, TDRD5, TENM4, TENT4B, TEPSIN, TET2, TFAP4, TFRC, TH, TIMD4, TJP1, TMC3, TMC8, TMCC1, TMSB4X, TNFSF4, TNK2, TOP2B, TOR3A, TPTE, TRAF2, TRAP1, TRHDE,
TRIB1, TRIM64C, TRIO, TRMT61B, TRPC3, TSC22D2, TSPOAP1, TTC12, TTC31, TTN, UBFD1, ULK2, UNCX, USH2A, USP9X, VARS1, VCAM1, VPS18, VWA5B1, WDHD1, WNK1, XIRP2, ZBTB48, ZC3H4, ZCCHC10,
ZNF20, ZNF208, ZNF213, ZNF215, ZNF234, ZNF366, ZNF407, ZNF423, ZNF687, ZNF691, ZNF721, ZNF8

Gene set: SU-DHL-5
